Organism: Homo sapiens
Source: ChEA3 tissue library, pancreas
Content: genes co-expressed with the factor in samples of this tissue

Co-expressed genes (300):
FSAF1, CCDC59, ZNF669, TRNAU1AP, C2orf80, RP11-466F5.6, HOATZ, RBM34, RP11-849H4.2, CA6, SLC25A21, PKD2L2, RP11-791G16.2, RP11-231P20.6, ZNF684, FSD2, YEATS4, MTFMT, ITGAE, SLC19A4P, FAM24B, TEX30, OLAH, PIGBOS1, WASHC2EP,
MAGEB10, RP11-1348G14.1, RP11-124D2.7, PMCHL1, EAPP, EEF1AKMT2, NOTO, OR51E2, SNAPC5, MTCO1P25, RP4-756H11.5, RP11-1016B18.1, HDIP1, RPL5P8, CRIPTO3, RP11-382D8.5, SCNM1, RPL13AP6, CFAP68, MISFA, RP11-77H9.1, PANO1, EXOSC1, USP9YP3, LLPH,
CMC2, CFAP300, MRPL48, RPL7AP60, C16orf95, EXD1, RP11-435I10.4, TSLIG1, SLIRP-OT1, RP11-310N16.1, CCDC38, DEPDC4, PSTK, C1orf52, CTD-2547L16.3, RP11-266L9.1, POLR3K, RPL17P50, OLA1P2, ATP1B4, SRP54-AS1, RP11-209M4.1, CCDC62, PRR4, DAND5,
TSGA13, RNF222, UQCC4, DUSP12, RPL17P43, CTC-539A10.7, RPS19P3, OTUD6A, MRPS31, DOCK8-AS1, CUTC, RP5-961K14.2, ASB18, RP11-624L12.1, TAF12, RSPH10B, CGRRF1, RP11-266I3.1, B3GNT4, RP5-859M6.1, SUGT1P3, GJA9, POP5, RSPH10B2, NR1I3,
NLRP12, LRTOMT, HMGB1P8, CTD-2574D22.6, UQCRHL, AC111200.2, RPS3AP12, HMGB1P39, RPS7P3, RP11-592N21.1, MRPL55, AC005176.2, BMS1P15, AC074019.2, BOLA2, RP11-58E21.1, SVBP, TERB2, MAPDA, PIGH, RPP38, WASHC2FP, HYPK, RPL12P8, MDS2,
AC007906.1, AC110926.4, RP11-176H8.1, PAM16, ZIK1P1, SLC25A33, CWC15, GTF2A2, RP1-217P22.2, RP11-359H3.1, ZNF567, RPL23AP8, APIP, NUDT17, FAM204A, RPS23P6, FTLP10, ZNF345, RP11-14C10.2, STMND1, RP11-203F10.6, CTD-2006C1.13, RPL17P41, LRRD1, VENTXP4,
RP11-383G10.3, ZNF157, COQ6, TATDN3, CIBAR1P2, GEMIN2, TOMM20L, SDHAF2, P2RX5-TAX1BP3, GAPDHP72, CCDC28B, AL360294.1, RP11-339B9.1, COA8, INGX, RPS26P28, CYP3A43, RP11-48B14.1, ACBD6, AL354828.1, RP11-465N4.2, RP11-99A14.1, RP11-295P9.2, RP11-405L18.4, MINAR2,
RPL21P10, RP4-612B15.2, RP11-270M14.1, GPR12, AAMDC, TAS2R4, MED19, RPAIN, RP11-390M11.1, RPS3AP4, LRRN4CL, ETFRF1, RPL5P10, AC129778.2, DNAJC5B, RP11-294O2.1, AC019109.1, RP13-130D24.1, ABCC6P2, XXBAC-BCX105G6.12, RP3-476K8.4, AP006285.1, AP006285.2, ZNF771, AC012454.4,
MPC2, PIPSL, RP11-244J10.1, RP5-1118D24.2, MRPS11, RP11-480I12.9, NGDN, RPL21P132, FAM227B, PSMD9, EID3, YAF2, ACYP1, CTD-2651B20.5, PFDN2, CD300LD, SLC5A2, RP11-36C20.1, CFAP144, WNT9B, CHURC1-FNTB, FBXO43, CTC-425K20.1, MRPS21, BCAS2,
IFI27L1, RP11-389O22.5, WFDC8, CINP, UBE2Q2P16, KCNRG, C1orf50, RPL17P49, AP002381.2, SNX22, RP11-983G14.3, AC017079.4, DUXAP7, RP11-203I16.7, PTMAP5, GLUD1P2, NANOGNB, RP11-25H11.1, GTF2F2, RPL21P50, RABIF, RPS6P20, MGMT, AC068044.1, PIWIL3,
SARNP, ST20, THUMPD2, FOXI3, RPL17P44, PPHLN1, VDAC1P4, UNGP1, RPL5P27, RP11-20O24.4, BORCS5, C1orf53, RPL12P27, BNIP3P28, SPRYD7, SLC7A13, PRR23C, TRAPPC2L, TXNDC17, NDUFAB1, ZNF716, RP11-468E2.2, UBE2L5, RPS3AP47, ISCA2,
AC025750.5, RPL32P26, LRRC34, IFT43, RPL5P3, RPL15P18, CTD-2287O16.1, STKLD1, RP11-57G10.1, PRR13P5, RP11-570G20.1, ABHD1, NDUFAF5, DRC12, BGLAP, MTND2P12, RPL21P7, C16orf89, RPL5P15, RP11-486A14.1, RPL3P13, THEM4, RPL26P37, RP11-140L24.3, LYPLAL1

Transcription factor: ZNF487 (zinc finger protein 487)
